GO term: positive regulation of endoplasmic reticulum stress-induced intrinsic apoptotic signaling pathway
Species: Xenopus tropicalis
Database: Gene Ontology annotations
Description: Any process that activates or increases the frequency, rate or extent of an endoplasmic reticulum stress-induced intrinsic apoptotic signaling pathway.
Identifier: GO:1902237
Synonyms: positive regulation of apoptosis in response to ER stress; positive regulation of apoptosis triggered by ER stress; positive regulation of endoplasmic reticulum stress-induced apoptosis; positive regulation of ER stress-induced apoptosis; positive regulation of intrinsic apoptotic signaling pathway in response to endoplasmic reticulum stress; positive regulation of intrinsic apoptotic signaling pathway induced by endoplasmic reticulum stress
Parent terms: is a regulation of endoplasmic reticulum stress-induced intrinsic apoptotic signaling pathway; is a positive regulation of response to endoplasmic reticulum stress; is a positive regulation of intrinsic apoptotic signaling pathway
Regulates: positively regulates intrinsic apoptotic signaling pathway in response to endoplasmic reticulum stress
Aspect: biological process
Evidence codes: IBA biological aspect of ancestor

Genes annotated directly (2):
- nck2 (NCK adaptor protein 2): involved in, IBA
- nck1 (NCK adaptor protein 1): involved in, IBA
